# protein localization to endosome

Organism: Canis lupus familiaris
Source: Gene Ontology annotations
Aspect: biological process
Evidence codes: IBA biological aspect of ancestor; IEA electronic annotation

A process in which a protein is transported to, or maintained in, a location within an endosome.

Genes annotated directly (1):
- LOC119868814 (WASH complex subunit 2-like): involved in, IBA; IEA

Genes annotated directly: involved in, IEA (6):
MICALL1, PACSIN2, RAB35, RCSD1, VPS35, WASHC2C

Further genes annotated to more specific terms (2):
ARL8B RAB5A

Identifier: GO:0036010
Synonyms: protein localisation in endosome; protein localization in endosome
Parent terms: is a protein localization to organelle
Child terms with annotated genes: protein localization to early endosome (2)
